Organism: Candida albicans SC5314
Source: Gene Ontology annotations
Aspect: cellular component
Evidence codes: IBA biological aspect of ancestor; ISS sequence or structural similarity

Genes annotated directly (2):
- RDN18 (18S ribosomal RNA): part of, ISS PMID:15123810
- RPS1 (40S ribosomal protein eS1): part of, ISS PMID:7868597

Genes annotated directly: part of, IBA (31):
- CAALFM_C103620CA (40S ribosomal protein uS8)
- CAALFM_C501540WA (40S ribosomal protein uS17)
- CAALFM_CR08480CA (40S ribosomal protein uS14)
- RPS10 (40S ribosomal protein eS10)
- RPS12 (40S ribosomal protein eS12)
- RPS13 (40S ribosomal protein uS15)
- RPS14B (40S ribosomal protein uS11)
- RPS15 (40S ribosomal protein uS19)
- RPS16A (40S ribosomal protein uS9)
- RPS17B (40S ribosomal protein eS17)
- RPS19A (40S ribosomal protein eS19)
- RPS20 (40S ribosomal protein uS10)
- RPS21 (40S ribosomal protein uS5)
- RPS21B (40S ribosomal protein eS21)
- RPS22A (40S ribosomal protein uS8)
- RPS23A (40S ribosomal protein uS12)
- RPS24 (40S ribosomal protein eS24)
- RPS25B (40S ribosomal protein eS25)
- RPS26A (40S ribosomal protein eS26)
- RPS27 (40S ribosomal protein eS27)
- RPS27A (40S ribosomal protein eS27)
- RPS28B (40S ribosomal protein eS28)
- RPS3 (40S ribosomal protein uS3)
- RPS30 (40S ribosomal protein eS30)
- RPS42 (40S ribosomal protein eS4)
- RPS4A (40S ribosomal protein eS4)
- RPS5 (40S ribosomal protein uS7)
- RPS7A (40S ribosomal protein eS7)
- RPS8A (40S ribosomal protein eS8)
- RPS9B (40S ribosomal protein uS4)
- YST1 (40S ribosomal protein uS2)

GO term: cytosolic small ribosomal subunit
The small subunit of a ribosome located in the cytosol.
Identifier: GO:0022627
Parent terms: is a small ribosomal subunit; part of cytosolic ribosome
